GO term: morphine catabolic process
Species: Rattus norvegicus
Database: Gene Ontology annotations
Description: The chemical reactions and pathways resulting in the breakdown of morphine, 17-methyl-7,8-didehydro-4,5alpha-epoxymorphinan-3,6alpha-diol. Morphine is a highly potent opiate analgesic psychoactive drug obtained form the opium poppy, Papaver somniferum.
Identifier: GO:0071273
Synonyms: morphine breakdown; morphine catabolism; morphine degradation
Parent terms: is a morphine metabolic process; is a isoquinoline alkaloid catabolic process
Aspect: biological process
Evidence codes: ISO sequence orthology

Genes annotated directly (1):
- Ces2h (carboxylesterase 2H): involved in, ISO
